Cell type: Blood progenitor cell, Embryo
Species: Mus musculus
Database: CellMarker 2.0
Papers: Decoding the regulatory network of early blood development from single-cell gene expression measurements. Nature biotechnology 2015 (PMID 25664528) | Resolving early mesoderm diversification through single-cell expression profiling. Nature 2016 (PMID 27383781)
Tissue: Embryo
Condition: normal

Marker genes (3):
- Kdr (kinase insert domain protein receptor): reported as Flk1; single-cell sequencing (PMID 25664528)
- Runx1 (runt related transcription factor 1): single-cell sequencing (PMID 25664528, 27383781)
- Tal1 (T cell acute lymphocytic leukemia 1): single-cell sequencing (PMID 27383781)
